Organism: Rattus norvegicus
Source: miEAA, GO Annotations indirect mature

microRNAs (2):
- rno-miR-450a-5p
- rno-miR-1-3p

microRNA set: cellular response to lead ion (GO:0071284)
